ETV4 (ETS variant transcription factor 4)
Homo sapiens, ChEA3 tissue library, fibroblast

Content: genes co-expressed with the factor in samples of this tissue

Co-expressed genes (300):
AP1M2, N4BP3, CBX2, AIF1L, GLDC, F11R, MYCN, TMEM125, CCDC88C, TUBB2B, SALL2, PIM2, VRTN, CBLC, DENND1C, TENT5B, PDZD4, KDF1, LIN28A, TUNAR, SPINT1, SINHCAF, SYT6, PHC1, RCOR2,
SOX2, SEPHS1, CAMKV, SALL4, ZSCAN10, KCNQ2, CLDN6, CD24, WNK2, EPHA1, CRIPTO, PRSS8, BEND4, CXADR, IGF2BP1, CNMD, NMRK2, YBX2, KCNK5, ZFP42, IQGAP2, UGT3A2, ARHGAP4, ST6GAL1, MAL2,
RCC2, LSR, NECTIN1, CDC42BPG, LARGE2, CALB1, RNF44, SNRPN, PALD1, GRIK5, KIF21B, TNFRSF8, CRIP3, GPRIN2, USP44, ZIC2, PCDH1, JARID2, VASH2, MAD2L2, CLDN7, CGN, FGFR4, CECR2, CRABP1,
C13orf42, CARD11, PRSS45P, ESRP1, SORL1, ALPL, TRIM71, CYP2S1, COBL, HMGA1, UNC13A, RIMS4, LCK, CACNA1B, LIN28B, BNIP3P9, GABRB3, CRYBG2, TAFA4, MAP7, LRRN1, SEMA6A, NBEAL2, PTPN6, GRB7,
COL26A1, IGF2BP3, EPCAM, VANGL2, ANO9, GRID2, PRKCQ, IGSF21, FGFR2, TC2N, COL9A3, CHST4, NKAIN1, PRKCG, CDH1, MFSD6L, PLA2G3, POLR3G, SLC16A1, IGSF9B, GALNT17, TJP3, EPHX3, SLC7A3, GDF3,
SMPDL3B, JPH3, PLEKHG4B, TERF1, IGLON5, KIRREL2, JPH1, KIF26A, PALM3, KLHDC7A, PHF21B, CDH3, IGSF9, POU5F1, STK26, RPS6KA1, KDR, PTPRZ1, GCNT2, CENPV, RP11-544M22.13, ADD2, TDRP, ARID3B, SCG3,
RIMS3, PDE9A, LLGL2, ARHGAP45, CDK18, CRYGEP, ZIC3, FGF19, RBM47, TMEM151B, DNMT3B, HSP90AB1, SPTBN2, SOX13, DBNDD1, CGNL1, ZDHHC22, CACNA2D2, PNMA3, FGFBP3, FOXD3, PRMT1, PROM1, ENTREP1, CARMIL2,
RAB11FIP4, LHFPL4, HMGB3, CRMP1, GLS2, IGDCC3, L1TD1, PROKR1, AC007325.2, P2RY1, RPL39L, ACTN3, WSCD1, ADRA2B, SBK1, GPC4, AASS, PODXL, CELSR3, FAM169A, HSD11B2, NLGN4X, HTR7, TTC9, RAC3,
CACNG5, LRATD2, MEX3A, KDM1A, GH2, LY6L, PPP1R16B, IL17RD, TTLL4, MARCKSL1, NKX1-2, HTR2C, SYT3, TRIM28, PRR36, PRDM14, HCN4, DCAF12L1, ST14, TRIM24, SEMA4D, ARHGEF16, ABHD12B, VWDE, DEPDC1B,
HOOK1, PRSS50, PROKR2, DSG2, LPCAT1, PCSK9, GAL3ST3, SIT1, SLC29A1, KLKB1, NLRP7, RP5-862P8.2, NALF2, TSTD1, SPTSSB, TMC6, PLAAT5, TMEFF1, FHIP1A, FRAT2, UGP2, RP11-554D14.2, KLHL23, NIPSNAP1, ADGRV1,
LRRC61, AHCY, SCGB3A2, RP11-547M24.1, SLC45A3, SNRPA, FBN3, NMU, AQP4, NASP, ARHGAP19, B4GALNT3, LRRK1, DAZL, GAL, CBS, UNG, NPM3, NFE2L3, CTSV, MSX2P1, NUDT10, PDE7A, RAB17, PSIP1,
KLRG2, KRTCAP3, AGPAT5, CORO2A, CAMSAP3, MCRIP2P1, PAK1, GPC2, APELA, RBM38, HSPD1, MAT1A, AFDN, LINGO1, TRAP1, FHDC1, HIC2, ACVR2B, NLN, TMEM278, DUSP16, NUP210, RP11-554D14.4, PAICS, PFAS
